# IGFBP5

Organism: Homo sapiens
Source: Harmonizome dataset Pathway Commons Protein-Protein Interactions
Set type: interacting protein
Association: protein-protein associations from low-throughput or high-throughput protein-protein interaction data
Measurement: association by data aggregation

insulin-like growth factor binding protein 5.  (NCBI Entrez Gene Database, 3488)

Genes (21):
ADAM12, BAG6, F2, FHL1, FHL2, FN1, IGF1, IGF2, IGFALS, IGFBP2, IGFBP3, KPNB1, PAPPA, PAPPA2, PNO1, RASSF1, SERPINE1, SPP1, TF, THBS1, VTN

Link: http://www.ncbi.nlm.nih.gov/gene/3488
